GO term: gap junction-mediated intercellular transport
Species: Bos taurus
Database: Gene Ontology annotations
Description: The movement of substances between cells via gap junctions. A gap junction is a fine cytoplasmic channel, found in animal cells, that connects the cytoplasm of one cell to that of an adjacent cell, allowing ions and other molecules to pass freely between the two cells.
Identifier: GO:1990349
Parent terms: is a intercellular transport
Aspect: biological process
Evidence codes: IBA biological aspect of ancestor; IEA electronic annotation; ISS sequence or structural similarity

Genes annotated directly (5):
- GJB4 (gap junction protein beta 4): involved in, IEA
- GJB6 (gap junction protein beta 6): involved in, IBA; IEA
- GJA3 (gap junction protein alpha 3): involved in, ISS; IEA
- GJA8 (gap junction protein alpha 8): involved in, IBA; IEA
- GJB2 (gap junction protein beta 2): involved in, ISS; IBA; IEA
